# proteasome-activating activity

Organism: Danio rerio
Source: Gene Ontology annotations
Aspect: molecular function
Evidence codes: IBA biological aspect of ancestor

Catalysis of the reaction: ATP + H2O = ADP + phosphate, which promotes unfolding of protein substrates, and channel opening of the core proteasome.

Genes annotated directly (2):
- psmc3 (proteasome 26S subunit, ATPase 3): enables, IBA
- psmc4 (proteasome 26S subunit, ATPase 4): enables, IBA

Identifier: GO:0036402
Synonyms: ATPase involved in positive regulation of proteasomal protein catabolic process; proteasomal ATPase activity; proteasome-activating ATPase activity
Parent terms: is a polypeptide conformation or assembly isomerase activity; is a ATP-dependent activity
